Organism: Schizosaccharomyces pombe
Source: Gene Ontology annotations
Aspect: biological process
Evidence codes: IMP mutant phenotype

Genes annotated directly (1):
- pkd2 (plasma membrane TRP-like calcium ion channel Pkd2): involved in, IMP PMID:31116668; IMP PMID:35099006

GO term: intracellular water homeostasis
A homeostatic process involved in the maintenance of a steady state level of water within a cell.
Identifier: GO:0009992
Synonyms: cellular water homeostasis
Parent terms: is a cell volume homeostasis; is a intracellular chemical homeostasis
